Gene set: PMC6753331 F1
Species: Homo sapiens
Database: Enrichr library PFOCR Pathways 2023
Study: PMC6753331
Set type: genes read from a pathway figure of a published paper
Resource: https://pfocr.wikipathways.org/

Genes (10):
APAF1, CASP10, IRAK1, IRAK2, IRF3, SOCS1, STAT1, TLR2, TLR4, TRAF6
